Martes flavigula: curated Gene Ontology annotations
Source: UniProt-GOA
Evidence codes: ISS sequence or structural similarity

NADH dehydrogenase (ubiquinone) activity (molecular function, GO:0008137)
- MT-ND2 (NADH-ubiquinone oxidoreductase chain 2): enables, ISS

mitochondrial inner membrane (cellular component, GO:0005743)
- MT-ND2: located in, ISS
- MT-CYB (Cytochrome b): located in, ISS

mitochondrial electron transport, NADH to ubiquinone (biological process, GO:0006120)
- MT-ND2: involved in, ISS

mitochondrial respiratory chain complex I assembly (biological process, GO:0032981)
- MT-ND2: involved in, ISS
